Organism: Bos taurus
Source: Gene Ontology annotations
Aspect: biological process
Evidence codes: IBA biological aspect of ancestor; IEA electronic annotation

Genes annotated directly (1):
- SACK1H (scaffolding CK1 anchoring protein H): involved in, IBA; IEA

Further genes annotated to more specific terms (28):
KLHL21 MID1 ABL1 SPAG5 SNX10 FILIP1L CEP350 CRIPT USH1C CEP78 GAS2L2 PCM1 LRRC45 MAPRE1 STIL CEP131 SEH1L MAPRE2 C2CD3 CEP250 F6QSX2 SACK1D CTTNBP2NL MID2 KIAA0753
TRIM69 KIF20B GAS2L1

GO term: protein localization to cytoskeleton
A process in which a protein is transported to, or maintained in, a location within the cytoskeleton.
Identifier: GO:0044380
Synonyms: protein localisation to cytoskeleton
Parent terms: is a protein localization to organelle
Child terms with annotated genes: chromosome passenger complex localization to spindle midzone (1); protein localization to microtubule cytoskeleton (23); protein localization to actin cytoskeleton (4)
